Organism: Mus musculus (genes given as human orthologs)
Source: Harmonizome dataset Allen Brain Atlas Adult Mouse Brain Tissue Gene Expression Profiles
Set type: tissue
Association: gene-tissue associations by differential expression of gene across tissues
Measurement: gene expression by in situ hybridization

High expression (741):
SERPINA11, TMPRSS7, NT5C, MTRFR, MYBPHL, FAM135A, PCDHGA2, PON3, OTX1, HMMR, UBQLN3, COA3, WDR1, ATG5, DNAJC5B, HCRTR2, ZCWPW1, BAP1, DNAL1, OR4Q3, PNPO, METTL21C, KLF2, PYCR2, MAP1LC3B,
ATL1, OR10J5, ARTN, BABAM1, BCL10, ATP6V1E1, PHB2, ERVFRD-1, HMOX1, CCDC127, RBKS, CREB3, ADAMTSL2, SORD, NAA60, TMEM17, CFAP299, ADAMTS10, NDUFA2, MSTO1, ZDHHC12, PCDHGA11, TAS2R41, ALOX5, IPO4,
PGRMC2, HSPA4L, MANEA, ATP5MC3, ENKUR, MBTPS2, ACOT8, PDGFRL, GTSE1, SMG6, TSHZ2, VSTM4, SLC36A4, PSMD14, NCOA4, SLC36A1, ATOSB, NAA50, OFD1, ZFHX4, EMD, THTPA, MAP1LC3A, OTOS, PKMYT1,
GMPS, GFRAL, PPP1R14B, GREM2, OR2B11, POLG, POLM, MRPL13, FGF19, TMEM41B, CSTB, SLC51B, ISCU, NINL, TAS2R7, SUDS3, MCOLN1, NCKIPSD, EMP2, EPS15L1, YAE1, FIG4, ALG1, C9orf85, GPR37,
CAPZA3, SPATC1L, MOCS2, EDIL3, SNRPD2, ZFP2, SHD, PSMA8, SGPP1, LRP2BP, FRRS1, AURKA, LETM1, ANTKMT, HSPD1, UGCG, NDUFA5, SNX6, ANGPTL1, ZZEF1, LONP2, NUDT15, ATP8A2, CEP162, DYNLT3,
TMEM135, DBX2, EPB41L3, EIF2AK1, MLLT11, SMAP2, MNAT1, IP6K3, DENND5A, AVL9, CUL4A, UTP3, FAM228B, EMC9, AICDA, PDCL3, G2E3, TMCO1, DTD1, GUCY1A2, SPRYD4, SNRPD3, ERMP1, REL, BICD2,
NME5, FOLR2, PILRB, TMX2, DDX1, RNF166, MRM3, MYH7, LPIN1, ZFP3, ACTR10, TUBA3E, SNX27, RFX6, FASTK, FGGY, ZSCAN29, SNX5, CRYGD, M6PR, AURKB, SLC22A23, CDKN2B, SFRP4, SLC71A1,
CDC25A, DYNC1I1, PDE6D, DPH7, MAGEE1, KIF13B, ACADS, KRT40, SPOPL, EIF4A3, WWOX, USP42, KISS1, TM7SF2, AGPAT3, FRMD4A, HPS3, PADI1, OTOR, RBM44, CHURC1, GCAT, SAMM50, ACTC1, ACTR5,
HPS1, TSHR, PPA1, MRPL4, MIX23, TRAF3, ANKRD55, TAF1, ANKRD28, ADIPOR2, ATP5MF, FAM124B, GJA8, PPM1A, PANK4, TSSC4, ISOC1, LRMDA, B3GNT8, FADS3, SLCO3A1, OR13A1, TRIM55, BTD, LYSMD3,
NEDD1, PEX16, PLCL1, C1QTNF9B, RNF41, TRAP1, GUK1, ZNF397, CLIC5, PDZK1, SAMD15, MED8, SH3GLB2, TAAR6, ALLC, ATMIN, APEH, THUMPD2, CCDC25, CCR4, MPP4, MCF2, TNNI3, NHLRC2, FBXO28,
DIP2B, CKAP2L, IGDCC3, BCL2L1, GALNTL5, CYTH2, ZNF641, MTREX, PIGT, DNLZ, CCDC177, EMILIN3, SGO1, SEPTIN4, LRRC27, SIK3, EXOG, ACTB, FABP5, CCDC61, DCAF4, BRMS1L, ZNF639, ZC3H6, STC1,
ELOVL1, CHST6, CUL5, MINPP1, MARCHF5, PCDHGA3, IGF1, PLET1, CCDC32, XCL1, GALM, PLP1, TIMCC, MKKS, PI4K2A, GJB1, BCAS3, ARHGDIG, SLC2A2, AOC2, CISD3, ABCC2, CCNH, WDR18, ACKR4,
PLBD2, MYOM3, STARD10, SACK1H, PSMA6, CKLF, PRSS56, SPATS1, USP54, OR52D1, NOP10, SCNN1G, TRAF5, TMEM50B, FRS3, HOXB13, NAPSA, ZNF438, CTRL, PSMB2, ELAVL2, HLX, PIP4P2, PLEKHM1, ETNK2,
WNT7A, SMPDL3A, PARG, PYY, RNF14, PSMD5, H1-8, MICOS10, PDCD6, CNNM2, TAF7L, EPRS1, OVCA2, HAPLN2, IRF7, SFN, ADGB, IK, NDUFB7, SLC5A1, PSME3IP1, SNAPIN, SNX22, GPR45, ATP5PB,
SELENOI, CTRC, RUFY4, UFC1, TIMM22, ZNF217, ESD, CACNG1, TSPAN32, PHB1, TMEM54, KLHDC8A, RASA2, SNX19, FREY1, NOD2, SELENOT, PPOX, CDHR3, AMER1, ATXN7L3, CLTC, APCS, TOR1AIP1, PCGF3,
PDSS2, SLC25A17, FBXO33, DNAAF5, ACP7, PSEN1, POU2AF3, COG4, RHAG, PDLIM2, NFAM1, YARS1, CCDC124, SUMO3, THOC5, LMNA, CYSLTR1, ATP9B, SHOX2, SGSM3, NOX1, BAZ2B, TRAPPC3, NUCB1, FCF1,
OR51D1, ELF4, OASL, PSMB3, SRPRB, SMIM12, ATP6V0A1, ADAM23, CLYBL, CHMP1A, MT-ND3, VPS29, BDKRB2, ANKRD35, MPPE1, KCNJ16, PPP2R2B, POP5, PEX14, ARMCX5, PRKAR1A, SPRYD7, CERT1, SOX5, ACAD8,
DNASE1, CLASP1, AASDHPPT, GABRA6, FAN1, BIVM, FBXW8, GAS2L1, ERAL1, TIMM10, RUNX1, MYO6, TMEM185A, ZFX, MMAA, CIMAP1D, GTPBP8, CCDC38, CIB2, YIPF6, ALG2, STMN2, ENTPD2, EIF1B, DCDC2,
RRAGC, TMEM255B, FBXL7, TEFM, ZC3H12C, VEPH1, RAB9A, VAPA, EXTL2, PYGB, CHD6, EVA1B, DGKE, EIF3F, DAD1, ATP2B3, ANLN, FOXI1, KLF8, BEX3, AKNAD1, ETFRF1, RCHY1, TRIP11, DSC2,
CLCN6, PHLPP2, ABRAXAS2, UPK1B, TSTD2, NXPH2, WWP2, AMD1, QPRT, RBM27, EIF3I, ADAMTS6, CD83, RIC3, IFIT2, CMTM4, RNF13, SLX4IP, NRBP1, CLDN22, SACK1C, RNF115, SMU1, ATG12, RNF151,
MYL12B, DTNBP1, PITRM1, TVP23A, PNPLA7, GNGT1, USP49, DRG2, MARK4, SEZ6L2, TRMT112, IL1R2, MRGPRX2, INHBE, RIMKLA, SLC38A4, ENO1, ATP6V1A, ZC2HC1C, SLC25A31, RAB29, IMMP2L, NOTCH4, ENDOD1, UTP15,
EIF4E2, PPIP5K2, COA4, MAP3K20, TEX36, RAP2C, COPS7A, ITGAD, LOC101928991, USP33, ARG1, TSC22D3, CARD9, RASEF, MICU2, PTPN18, MRPS18A, DENND3, LEPROT, AKR1B1, DPY19L4, NPHP4, TAF13, APOB, SNRPN,
ORC3, ELP3, ANKRD34B, NOC2L, CNMD, YWHAH, AP3S2, SH3BGRL2, TAF11, PNRC1, NHS, REX1BD, NSDHL, IHO1, TMEM248, CAMSAP3, PSMD12, RBBP5, TPT1, SLURP1, FUT4, AHR, ZNF341, PPCS, SPINT4,
NDUFAF2, LCTL, ABCD3, IFNGR1, GAS1, ABCA2, ALPK2, LMX1B, HECW1, MTRR, GFI1B, ZSWIM7, RPL24, KCNA3, OMG, PLK1, CAPZA1, HSPA9, KLF7, HEXIM1, ALDOC, LOC100129924, SMTNL2, CATSPERD, ARID1A,
DAP3, PBLD, MROH7, ATP5IF1, HCN2, IDE, KAT5, MAP2K7, E2F6, LEMD3, PLAAT5, RASSF2, DAP, NUDT12, UBE2V2, LSM14B, GAB3, SCEL, SNRNP35, MRPS28, COG5, PRKRA, SLC38A12, MEPE, CFAP68,
UBXN11, MFSD12, SERINC5, MCM2, ALDH16A1, MSH5, UBXN1, CHLSN, ATP5MJ, PAG1, TMCC2, GIGYF2, FA2H, NEGR1, PPARG, TMEM170A, FDPS, ENAH, SULT1C3, LAMTOR3, GNG11, RGS2, JKAMP, IL7R, CARMIL2,
UQCRHL, MBNL1, AQP9, EIF3D, PRKN, KLHL15, BEND3, ZNF503, SLA, C10orf88, VPS18, PRDM14, ABHD10, SFRP2, ACAT2, DNAAF11, CLEC4D, VPS26B, TMEM260, PELO, BNIP3L, MOK, KRT222, ELOVL6, CHP1,
PSAT1, ZCCHC17, DCT, TMEM165, TSPAN17, CPTP, KLC4, DNAJB7, MUS81, COQ7, SYT4, LRSAM1, BRCA2, PI4K2B, HSP90AB1, PGAM1, HLCS, PALB2, MARCHF2, EIF3J, CD48, LAX1, SLC22A13, CHPF2, PGAP6,
KAT8, ACP6, ANKRD52, C1orf115, RAG2, APLP1, NBR1, JMJD4, APOBR, EXOC6B, GALNT1, RUSC2, RABEP1, KCTD9, SEPTIN3, ITGA11, NGFR, NADK2, MAB21L2, SIGLEC8, SLC39A9, NECAP1, TSPYL5, PPIL1, SLC6A9,
TMEM147, LRRC49, SCARB1, PCMTD1, MMEL1, GRSF1, SRP54, MRPL39, FKTN, HS6ST2, GNAZ, PHF20, GARS1, TNNT2, TRIM36, FAU

Low expression (657):
TES, GPR39, MOXD1, ZNF777, MIMS2, SPATA46, TROAP, RAPGEFL1, CELF3, SRSF11, IGSF6, IGFBP5, SORCS2, STK32B, INTS13, PDK1, C1RL, NAT14, MBOAT2, PIK3R6, RAI2, SSC5D, TMEM213, CCDC17, MPIG6B,
NARF, MMD, ARHGDIB, CENPH, IFRD1, XRCC1, ST8SIA2, GPR156, TRMT10C, PCSK5, FCMR, PLA2G2F, TP53I11, MAP3K5, FGFBP1, FBXL14, HIPK1, PRM3, THBS1, PDXP, PCDHGA9, SACK1A, IQGAP3, SAXO2, UNC13B,
DKC1, OBP2B, DIMT1, RSL24D1, ITGAL, HTRA3, CASZ1, DNAJB5, PLAT, CITED2, KCTD13, PPP1R3C, STXBP2, EXOC3L2, ANKRD45, HEBP1, MORN4, DRD3, MRPL38, LIPM, CDC42SE1, LRRC66, KIF11, CRYZ, ZGPAT,
GPR137C, MB21D2, ARL13B, MAPK7, ZCCHC24, IL23A, SOX30, MTG2, USP30, KLHL40, ZC3H12D, EGR1, ANPEP, SCN3A, ACE2, SLC30A2, TRIM60, GCM2, CPPED1, RTBDN, CIB4, PPP1R17, CBX4, RASSF10, GAS7,
HRH3, ZFAND3, TNFRSF1A, CTXN1, RAP2B, MRC1, BICDL2, OR1L8, PLXNA2, LGALS3, SIGLEC10, CENPE, DOCK2, U2AF2, DDX18, ZMAT1, TARDBP, DCHS1, FMOD, SYT1, CCDC181, ARHGAP45, CCNB3, SYNGAP1, MTMR12,
PIGA, GLOD4, C16orf46, ITM2C, CCDC68, C2orf80, RAD54L2, ITK, FBXL20, PDLIM4, DRP2, ARAF, NEUROD2, PRKCG, CDX1, SFPQ, TPD52L3, BAZ1B, LRRC56, PRDM16, FOXS1, ATP4B, SMARCAD1, ENG, PAQR3,
RGL2, LOC390937, ZNF335, MPP2, BKGD, RADX, MEF2D, MICAL2, TERB2, TMIE, SPEM1, STX11, CASP3, ZC3H12A, PIGL, TM9SF1, RRAGD, TDRD6, ZDHHC6, CDC42BPA, NCAN, TBX19, SUGP2, CTDNEP1, LSM11,
PROS1, MS4A1, SSH1, ANKRD53, IQGAP2, CNPPD1, B3GNT4, TMEM86A, TRPM8, ANKRD60, KCTD2, WNT10A, SIX2, PHC3, CDHR5, MEF2A, SLC39A4, ARHGEF26, RNFT1, SOX14, ISM1, CLRN1, ACOT2, HOXC10, PCDH8,
HTR7, THEM5, CELF2, FHIP1B, DMRT1, SEC22A, AGPAT1, SSTR1, EMILIN1, NDC80, PSMB8, PSIP1, MALT1, ATXN1, ITPRIPL1, LILRA5, PCED1B, S100A8, CENPC, CLIC3, RBM12, GAPDHS, SEC14L2, CSN3, MPV17L2,
NKAPL, MPP3, ZHX3, NHERF1, KCNIP3, HS2ST1, ARHGAP33, RFC1, VSIG4, STK11, FOSB, OR1B1, SCAI, RFC5, ANKDD1B, LRRC2, ORAI3, RAB23, SNAI3, GFRA2, B2M, GTSF1, CHTF8, PAX6, VWA2,
RGS9, SASH1, ANKRD26, KCNJ9, EEPD1, MST1R, LACTB2, LOC646862, CHRNG, RBM20, ICAM4, PIWIL1, LDHC, CIDEA, ZC3H18, TNFRSF13C, COL7A1, LTBP4, TPD52, FAM89A, MTCL1, NUP35, LINGO3, VASN, CXCL17,
CAP2, NNAT, NR1I2, NECAP2, C9orf78, LRRC72, PFKFB4, TSLIG2, POMGNT1, EP300, PDYN, FCN1, LRRD1, MICOS13, MAZ, IL17F, TIPE2, LRRC32, ZNF518B, IL2RA, RAC3, KLHL28, WIPI1, NCKAP1L, SRRM4,
SLC12A9, DDR2, SHISA4, SYS1, CXCR3, TMEM196, PGPEP1, PTPRB, PRSS16, C1QA, CD2, CDKL3, GATD1, TTYH1, INTS14, RNF25, CD200R1L, LRRC58, CNNM4, GFY, DTX4, ARK2C, GPSM1, RAD51D, TBC1D22B,
DCLRE1B, FBXO43, GLRA3, SYNPR, ARHGEF39, PCK2, SDC3, PCDH20, CHN2, HLTF, IL31RA, ITM2A, TCF4, QRFPR, KY, POFUT3, PDLIM5, IL17RA, MIB2, LSM6, FTSJ1, HDGFL3, NMI, MAP3K2, ZER1,
CD47, TMEM179B, KCNS2, CREB3L4, CTPS2, CD37, CLDN19, PLA2G3, CBLN1, INSM1, MLIP, PRKG1, RFC2, TBCCD1, RAP1B, CD68, DAB2, GRIK3, JPH4, CHRND, SEZ6L, BRWD3, USP27X, CERS6, NPL,
HNRNPM, STXBP5, GFI1, ANKLE2, MCMDC2, PHF3, OR14J1, FBXL3, KIF24, SMIM24, MMP13, PCDHB3, HNRNPDL, SLC6A17, PTPN23, PCDHA7, TXN2, SMARCE1, TSNAXIP1, FAABTP, TMOD4, CEBPD, SEC14L1, PCDHGB3, MPEG1,
NTN1, SPDYA, ABCA8, LUC7L2, RSPH14, LARP7, GPR21, VIPAS39, MLPH, CPT1B, CALHM6, METTL2A, PTPN2, TGIF2, DLGAP5, ANKS1B, CDK5R2, CYRIA, SLC7A11, B9D1, PPP1R26, EIF1AX, LHFPL4, LUZP2, ARFGAP1,
LDHA, ZC3H3, TRANK1, ITPKA, KLF10, ABTB2, DBR1, ELAPOR1, WDR64, CIMIP6, SERPINB9, CFAP90, ARFRP1, NCF2, CCDC33, GJA3, PLXNB2, RARRES1, SERPINE1, TBC1D20, MNT, PELP1, LUC7L3, RFX4, FAM131A,
EXD2, BET1L, PIGS, TXNL4B, PLXND1, EYA1, TAF1C, DYRK2, SLC16A11, IMP4, LOXL4, LIPK, SULT1B1, FAM107B, SIX3, AGAP2, AGER, ANKRD39, HVCN1, SIKE1, AP1M2, C5orf47, XPO5, IL5RA, KCNJ4,
TRPC6, NXT1, RASGEF1A, DAPP1, RGMB, MED13L, POLR1D, CTU1, TAC1, C7, NYX, TEP1, TRIM40, MAIP1, SLC43A3, CD6, REV1, NEIL3, NEUROD1, ANGEL1, JPH2, IER5L, SYT14, HENMT1, EIF2AK4,
CHRM1, GRK3, XKR4, ALPK1, HIPK4, IKZF3, ZNF445, PSMC3IP, KIAA0232, CST5, TWSG1, TMEM121B, MECP2, PLPPR4, PRND, CABP5, DDX54, ARNT, DMRTC2, CIC, IL25, SMC4, USP2, WASF2, RAB8B,
DLG4, MAPKAPK5, ZMIZ1, ABHD13, ZNF646, FABP6, SUN1, DHRS3, GCM1, NGEF, PAX1, KCNK18, LTV1, MAN2C1, NME6, CHRNA3, FZD7, GDF6, MED30, MAGI2, EMSY, SHISA5, ADAD1, CENPT, MOB1A,
TEX46, SOWAHA, MINDY2, OSBPL10, SLC46A1, AKAP14, CYP8B1, KRT39, AJAP1, TM9SF2, GLIPR1L2, SCAMP4, TRMO, DNASE2B, LITAF, CAPN10, CSPG4, FAM32A, KCTD12, GDPD2, SPON1, SLC19A3, NEU3, DDX46, DGKK,
TAGAP, SHISA7, LCMT2, PEX10, PLCH2, GGA1, PRSS46P, MCCC2, MAD2L1, CYP27B1, SUZ12, SLC25A30, TMEM88, SERINC2, LAMB3, NUDT13, CCDC12, TOB1, C1orf162, KALRN, LYAR, KLF14, ABCD1, STYK1, PXMP2,
AEBP2, PPP1R21, TASOR, SMARCA1, ZBTB44, FOXO1, KBTBD4, STAMBP, CLPSL2, ZP1, CENPI, SUGCT, CDIN1, TSLIG3A, RAC1, GRM8, RUFY1, TPGS1, PCDHGB4, CAMK2A, YIPF7, GNB4, TIA1, UNK, KHNYN,
SVIL, CHMP4C, C19orf81, FEZF2, POP4, ING4, MTA2, PTPN9, KCTD15, FBXL5, CCDC157, WDR19, MMP25, EIF4E3, NEUROG3, RPL21, CENPN, THBS2, IGSF21, MOV10, STOX1, FNBP4, RBM8A, USP53, ZNF25,
NANOS1, IL18R1, LALBA, MPRIP, ZFP41, GPR4, KLK8

Gene set: mantle zone of r6BM
